Cell type: Smooth muscle-like cell, Fetal kidney
Species: Homo sapiens
Database: CellMarker 2.0
Papers: Single-cell transcriptomics reveals gene expression dynamics of human fetal kidney development. PLoS biology 2019 (PMID 30789893)
Tissue: Fetal kidney
Condition: normal

Marker genes (2):
- ACTA2 (actin alpha 2, smooth muscle): experiment (PMID 30789893)
- TPM2 (tropomyosin 2): experiment (PMID 30789893)
